Organism: Drosophila melanogaster
Source: FlyEnrichr library GO Biological Process GeneRIF Predicted zscore
Set type: genes predicted for the term from their co-expression with genes already linked to it

Genes (111):
- 18w (18 wheeler)
- ab (abrupt)
- Act5C (Actin 5C)
- AGO1 (Argonaute-1)
- Ance (Angiotensin converting enzyme)
- ato (atonal)
- B-H1 (BarH1)
- B-H2 (BarH2)
- bou (boudin)
- bowl (brother of odd with entrails limited)
- br (broad)
- Cad96Ca (Cadherin 96Ca)
- Cad99C (Cadherin 99C)
- CBP (sarcoplasmic calcium-binding protein)
- chn (charlatan)
- ci (cubitus interruptus)
- Cirl (Calcium-independent receptor for alpha-latrotoxin)
- comm (commissureless)
- crb (crumbs)
- CtBP (C-terminal Binding Protein)
- dac (dachshund)
- danr (distal antenna-related)
- Delta (delta)
- Dlish (Dachs ligand with SH3s)
- Dll (Distal-less)
- dlp (dally-like)
- Doc2 (Dorsocross2)
- dpp (decapentaplegic)
- drl (derailed)
- ds (dachsous)
- E(spl)m8-HLH (Enhancer of split m8, helix-loop-helix)
- ec (echinus)
- ed (echinoid)
- Egfr (Epidermal growth factor receptor)
- emc (extra macrochaetae)
- en (engrailed)
- Eph (Eph receptor tyrosine kinase)
- esn (espinas)
- exd (extradenticle)
- ey (eyeless)
- eya (eyes absent)
- eyg (eyegone)
- Fas3 (Fasciclin 3)
- fj (four-jointed)
- ft (fat)
- fw (furrowed)
- fz (frizzled)
- fz2 (frizzled 2)
- gl (glass)
- Gli (Gliotactin)
- gogo (golden goal)
- grh (grainy head)
- gukh (GUK-holder)
- hbs (hibris)
- heph (hephaestus)
- hh (hedgehog)
- Hsp27 (Heat shock protein 27)
- hth (homothorax)
- ihog (interference hedgehog)
- Inx2 (Innexin 2)
- Inx3 (Innexin 3)
- jing (jing)
- kkv (krotzkopf verkehrt)
- knk (knickkopf)
- Lac (Lachesin)
- lbl (ladybird late)
- mav (maverick)
- mid (midline)
- mirr (mirror)
- Mmp2 (Matrix metalloproteinase 2)
- mth (methuselah)
- N (Notch)
- nkd (naked cuticle)
- nmo (nemo)
- noc (no ocelli)
- Nrg (Neuroglian)
- Nrx-IV (Neurexin IV)
- numb (numb)
- ogre (optic ganglion reduced)
- pk (prickle)
- PlexB (Plexin B)
- Psi (P-element somatic inhibitor)
- psq (pipsqueak)
- pyd (polychaetoid)
- rn (rotund)
- rols (rolling pebbles)
- rst (roughest)
- rump (rumpelstiltskin)
- sano (serrano)
- sas (stranded at second)
- sdk (sidekick)
- sdt (stardust)
- Sema2b (Semaphorin 2b)
- shf (shifted)
- shg (shotgun)
- sinu (sinuous)
- so (sine oculis)
- stan (starry night)
- Sxl (Sex lethal)
- TBPH (TAR DNA-binding protein-43 homolog)
- ths (thisbe)
- tkv (thickveins)
- tnc (tenectin)
- Toll-7 (Toll-7)
- Tollo (tollo)
- trn (tartan)
- uif (uninflatable)
- vari (varicose)
- wg (wingless)
- wnd (wallenda)
- Wnt5 (Wnt oncogene analog 5)

Set: compound eye morphogenesis (GO:0001745)
